# calcium ion export (GO:1901660)

Organism: Homo sapiens
Source: miEAA, GO Annotations indirect mature

microRNAs (27):
hsa-miR-218-5p, hsa-miR-6886-3p, hsa-miR-6072, hsa-miR-92a-3p, hsa-miR-4747-3p, hsa-miR-92b-3p, hsa-miR-190a-3p, hsa-miR-335-5p, hsa-miR-938, hsa-miR-1277-5p, hsa-miR-452-3p, hsa-miR-1-3p, hsa-miR-6734-3p, hsa-miR-423-5p, hsa-miR-6891-3p, hsa-miR-6752-3p, hsa-miR-6806-5p, hsa-miR-642a-5p, hsa-miR-7106-3p, hsa-miR-5011-5p, hsa-miR-4290, hsa-miR-488-5p, hsa-miR-6083, hsa-miR-21-5p, hsa-miR-32-5p,
hsa-miR-18a-3p, hsa-miR-7113-3p
